GO term: nuclear mRNA surveillance of mRNA 3'-end processing
Species: Sus scrofa
Database: Gene Ontology annotations
Description: The set of processes involved in identifying and degrading mRNAs with incorrectly formed 3'-ends within the nucleus.
Identifier: GO:0071031
Synonyms: nuclear mRNA catabolic process of mRNA with aberrant 3'-ends; nuclear mRNA quality control of mRNAs with aberrant 3'-ends
Parent terms: is a nuclear mRNA surveillance
Aspect: biological process
Evidence codes: IBA biological aspect of ancestor

Genes annotated directly (2):
- DIS3 (DIS3 homolog, exosome endoribonuclease and 3'-5' exoribonuclease): involved in, IBA
- ZCCHC7 (zinc finger CCHC-type containing 7): involved in, IBA
